GO term: lactate transmembrane transporter activity
Species: Canis lupus familiaris
Database: Gene Ontology annotations
Description: Enables the transfer of lactate from one side of a membrane to the other. Lactate is 2-hydroxypropanoate, CH3-CHOH-COOH; L(+)-lactate is formed by anaerobic glycolysis in animal tissues, and DL-lactate is found in sour milk, molasses and certain fruit juices.
Identifier: GO:0015129
Parent terms: is a monocarboxylic acid transmembrane transporter activity
Child terms with annotated genes: lactate:proton symporter activity (3)
Aspect: molecular function
Evidence codes: IBA biological aspect of ancestor; IEA electronic annotation

Genes annotated directly (4):
- SLC5A12 (solute carrier family 5 member 12): enables, IBA; IEA
- SLC16A3 (solute carrier family 16 member 3): enables, IEA
- SLC16A7 (solute carrier family 16 member 7): enables, IBA; IEA
- SLC5A8 (solute carrier family 5 member 8): enables, IEA

Further genes annotated to more specific terms (2):
- LOC100686848 (monocarboxylate transporter 1-like)
- LOC119866851 (monocarboxylate transporter 1-like)
